# carnitine shuttle

Organism: Canis lupus familiaris
Source: Gene Ontology annotations
Aspect: biological process
Evidence codes: IEA electronic annotation

The transfer of acyl groups to and from acyl-CoA molecules to form O-acylcarnitine, which can exchange across the mitochondrial inner membrane with unacylated carnitine.

Genes annotated directly (1):
- CPT1B (carnitine palmitoyltransferase 1B): involved in, IEA

Identifier: GO:0006853
Parent terms: is a long-chain fatty acid transport; is a intracellular lipid transport; is a fatty acid transmembrane transport; is a mitochondrial transmembrane transport
